Organism: Mus musculus
Source: Enrichr library TargetScan microRNA 2017
Set type: predicted targets of a microRNA
Resource: http://www.targetscan.org/

Genes (1737):
Supt4a, Ndufaf7, Dele1, C14ORF28, Ube2w, Uba6, Vbp1, Slc9a6, Cerk, Nell2, Nceh1, Actrt1, Arl6ip6, Pdgfc, Usf3, Capza1, Mbp, Bmf, Stxbp5, Thtpa, Art5, Nudt18, Cripto, Ptpru, Slitrk3,
Slc16a9, Surf4, Il2rb, ZNF324B, Gng2, Ankfy1, Agfg1, Tgds, Nrep, Foxn3, Traf6, Cd2ap, Unc13a, Zkscan1, Epn2, Nr1d2, Pofut1, Peli3, Rab27b, Polr2m, Spata6, Cog8, Pcdhb2, Rnf138, Ergic1,
Strbp, Rbm33, Stx3, Coch, Caprin1, Rpp30, Nr2f6, Bcl2, Dusp16, Nxph3, Sox11, Slc25a15, Ncam2, Luzp1, Adamts7, Il22ra2, Dnajc6, Fgf11, Ube3a, Arhgap42, Teddm1a, Cmtm4, Kpna1, Mtmr6, Mtpn,
Zfp652, Opcml, Jph1, Map3k10, Slc12a6, Cebpg, Tspan6, Oxnad1, Rbm3, Map9, Cep43, Snrnp200, Rtkn2, Wipf1, Ccdc50, Pou2f2, Tlcd4, Lurap1l, Mrpl35, Ctbs, Samtor, Slc5a3, Lrrtm1, Nrsn1, Pgm2l1,
Tmtc3, Rad51b, Wasl, Tmem121b, Frmd4a, Pin4, Hoxa1, Adat2, Htr1f, Tmem74, Ube2v1, Ccdc85a, Rnf144b, Dnaja2, Ptprc, Vcan, Tigit, Atg14, Rabep1, Stk36, Ppp3r1, Armcx3, Pdia3, Gdpd1, Nags,
Hdac11, Palld, Erc1, Ipo5, Cdc14b, Creb3l2, Ctsc, Smad7, Kcna6, Irak2, Pcdh11x, Creg2, Zbtb33, Slc25a21, Fut4, Reep1, Chst15, Mmp11, Pcdha12, Sh2d1a, Zc4h2, Cacna1e, Cttnbp2nl, Afg2a, Tmf1,
Nufip2, Lamb1, Ccnc, Suds3, Taok1, Kera, Csnk1a1, Rft1, Lif, Lifr, Galnt15, Smc5, Rnf220, Sec62, Abca5, Mon2, Ppargc1b, Lin28b, Slc1a7, Dennd1a, Fam163b, Smc2, Fbxo30, Nin, Rbpj, Tslp,
Dicer1, Stag2, Fam78a, Arid2, Ptcd3, Hycc1, Cep20, Ccer1, Tmem135, Tmem106b, Ptprn2, Clint1, Nr2c1, Npnt, Zfp28, Tmem63c, Tacc1, Ncoa6, Sgpl1, Adam12, Sema3a, Exoc5, TVP23C-CDRT4, Tra2a, Rimklb,
Nav1, Stim1, Pcdha10, Lmo7, Zfp329, Adm, Pgp, Mapt, Vkorc1l1, Dgkb, Epha3, Paqr8, Abcc4, Klf10, Elk4, Syde2, Plekhh2, Ikzf1, Rtl8b, Ntn1, Brd1, Tmem201, Phf6, Erlin2, Prtg,
Slc25a44, Fat3, Tmem182, Metap2, Slc33a1, Lypd1, Celf2, Mfsd8, Hcn1, Syt2, Mib1, Elf1, Arb2a, Trib1, Hook3, Gpt2, Dctn4, Cyb5b, Yme1l1, Eif5a2, Bmp3, Vangl1, Gldn, Exo5, Mtrf1l,
C10ORF105, Zc3h12d, Serinc5, Vcpip1, She, Rps6ka6, Tmx1, Frzb, Ccdc117, Mrgbp, Baz2b, Map4, Abca12, Mcm6, Chst1, Klf4, Pate2, Ccdc149, Slc35f1, Srsf12, Tsga10, Aph1b, Rfpl4b, Slc60a1, Myzap,
Pou2f1, Mro, Pcyt1b, Pea15a, Lhfpl2, Dr1, Gspt1, Pkhd1, Spred1, Fhdc1, Rmnd5a, Cipc, Klhl20, KIAA1147, Tnfrsf1a, Slc36a1, Aak1, Snx1, Klhdc10, Sgsm1, Pnma8a, Zwilch, Nrn1l, Taf1d, Adcyap1r1,
Senp5, Cyp26a1, ZNF35, Brip1, Nhsl1, Khnyn, Ticam2, Hoxb4, KIAA1522, Pyroxd1, Runx3, Fam13c, Cct6b, Cplx2, Nkx3-1, Senp7, Arg1, Abracl, Antxr2, Derl1, Azin1, Htra2, Cnot4, Stard3, Sgo1,
Amot, Nrip3, Cdv3, ZNF324, Mpzl1, Naa25, Cep170, Brdt, Pbrm1, Rnf182, Trim25, C8ORF44, Gtf2i, Smarcad1, Setbp1, Rprd2, Osbpl8, Rcn1, Gpr55, Vezt, Birc6, Kctd10, Slc4a10, Zar1, Gigyf2,
Nt5c1b, Vsx2, Adamts8, Stk16, Tecpr2, Asf1a, Larp4b, Ppp1r12a, ZNF582, Fam219b, Spata18, Cisd2, Foxp1, Cep83, Tbc1d12, Prkra, Rax, Psmf1, S2bpcox16, Cntn3, Nsd2, Fign, Abhd16a, Chl1, Vwa5b1, Cxcr3,
Spryd3, Gtf2e1, Mbd6, Arf3, Cnot6l, Pax6, Slco1c1, Ssr1, Cntrl, Insl6, Usp15, Igdcc3, Rwdd2b, Actc1, Svopl, Rnf170, Snx18, Zfp661, C20ORF194, Tmem33, Hoxb13, Nbr1, Trappc13, Aff2, Gpr20,
Slitrk6, C1ORF21, Eml5, Zfand5, Pik3r1, Atl2, Ldb3, ZNF192P1, Sptbn5, Setd5, Rab37, Upb1, Hycc2, Add2, Ndn, Acaca, Csnk1g3, Cbr4, Ift88, Svip, Prpf38a, Zbtb10, Wwc2, Irf6, Tnks,
Cdk14, Vcl, Mfsd6, Gen1, Kif3a, Lrp11, Nrg4, Lrtm2, Mex3b, Hapln4, Rlim, FAM133A, Edn1, Ppp1r9a, Mab21l1, Zfp182, Nf1, Ascc3, Ipo7, Phf24, Ivd, Cdk12, Zic5, CYP2A7, Lmbr1,
Gnl1, Atp8b4, Steap3, Mapkbp1, Scnn1g, KIAA1755, Lrp8, Xpnpep3, Nr3c2, Srek1ip1, Tfdp2, Lacc1, Pip4p2, Trim44, Dock11, Commd2, Pcdha4, Wdfy3, Rassf8, Helz, Gnaq, Strn, Pcdha3, Tollip, Ccnd3,
Rab6a, Mtrr, Il17a, Irf2bp2, Bag1, Pacsin1, Wdpcp, Erbb4, Pard3b, Trim39, Gls, Phc3, Mycbp2, Insyn2a, Mtmr3, Lancl3, Zc3h14, Atpaf1, Nusap1, Slc49a4, Sdr42e1, Tmem242, Hdlbp, C10ORF111, Zfp512b,
Tnks2, Med12l, Snai1, Fbxo45, Rrp15, Nelfcd, Tceal1, CXORF57, Ap3s1, Mbnl2, Wdr47, Efnb2, Adap2, Ipo9, Limch1, Nsf, Tfe3, Dab2, Paqr5, Pou3f1, Lypd6, Cyp1b1, Pop1, Pcdhac2, Cnot7,
Tmem132b, Sall3, Usp51, Tppp, Slc1a1, Gldc, Gpr26, Myo1e, Lrrtm3, Ccp110, Sdc2, Plet1, Arf6, Atp13a3, Dlgap2, Slc2a12, Nkx2-3, Cox15, Kcnmb3, Fstl4, Scamp1, Xpa, Gmeb1, Prdm9, Als2cl,
Gramd1c, Asph, Ube2h, Cilk1, Commd6, Ankrd34b, Klf12, C5ORF15, Slc22a23, Gnat1, Zmat4, Enpp4, Stk17b, MAGEA12, Senp1, Rassf3, Gucy2d, Pcdha7, Bub3, ZNF275, Psd3, MS4A6E, Glyat, Mapk10, Acox1,
Cers3, Chrnb2, Agpat3, Sgcb, Map3k2, Kcnab1, Bmx, Ifna10, Ccr7, Vgll3, Tjap1, Zhx3, Il17rd, Hspa13, Ikbip, Fam234b, Elfn2, Mier1, Prr14l, TP63, Ppm1f, Cast, Trmt9b, Rmp64, Dusp18,
Ccnt2, Tnrc6a, Mief1, Rbms2, Cabp7, Sv2b, Dcaf7, Pafah1b2, Slc26a2, Pcdha1, Atp1b2, Wdr38, Hspbp1, Nck2, Npy2r, Ap2b1, Pdpk1, Cenpq, Mfsd1, Pex5l, Bahd1, Cog6, Fut9, Zbtb44, Cnr1,
Bend3, Med13, Actbl2, Unc5cl, Ino80d, Ramac, Col4a6, Ptprt, CXORF36, Cybrd1, Nipa2, Haus6, Nfyb, Nxt2, Ears2, Ascl4, Mcu, Tcf15, Kcnn3, Lin52, Sema4g, Srp72, Sbspon, Reps2, Enah,
C2ORF69, Slc16a14, Jmy, Wnt8a, Zfp280d, ZNF282, Topors, Cyyr1, St8sia1, Srgap2, Kif26b, Wsb1, Mul1, Htr2b, Bace1, Trdmt1, Pcdha6, Mto1, Rab11fip1, Col26a1, Akap11, Zbtb8b, Prdm4, Serac1, H3f3a,
Klhl23, Nrg1, Eps15, Sec23a, Cd59a, Rhpn2, Micu3, Plekhj1, Sorcs3, Gria4, Tent4a, Zfp706, Dpm1, Sptlc2, Cfl2, Rnd3, Sash1, Ddx46, Tm9sf4, Ncapg, Meioc, Med20, Muc6, C5ORF63, Otud3,
C9, Ids, Wiz, Ptar1, Zscan2, Tlcd5, Zcchc2, Map2, Pdha1, Rnf103, Lrp4, Fbxo22, Slc51a, Adcy9, N4bp2, Arl4c, Stx16, Lclat1, Larp1, Synpo2, ZNF25, Fam219a, Cep55, Vti1b, Ccdc71l,
Bcl11a, Ankrd11, Nap1l1, Epb41l5, Foxr2, Pdcd1lg2, Gnrhr, Slc8a1, Plaa, Mkln1, ZNF184, Pheta1, Ube2e3, Mtm1, Dnm3, Tcaf1, Aftph, Sertad2, Cyb5r3, Sh3pxd2a, Clca2, Pbx1, Bbs7, Pan3, Dclre1c,
Spata6l, Ccn3, Nip7, Fbxo32, Smad2, Pdpr, Golga7b, Lgi2, Dsg1a, Atg2b, Cpt2, Zfp74, Acsl6, Bbof1, Ano5, Dcx, Gabarapl1, Tmie, Ash2l, Tgfbr3, KIAA0040, Angptl1, Dnai3, Snrpa, Dmgdh,
FPGT-TNNI3K, Rab43, Fam13a, Xpr1, Ivns1abp, Tm4sf4, Carhsp1, Stk38l, Prlr, Adamts19, Rab22a, Zfp422, Atp8b1, Sdk2, Nos1ap, Tasp1, Scai, Ttll11, Zc3h12c, Ppp2r2a, Gid4, Ankrd44, Xrn1, Scml2, Lrrc15,
Casc3, Kcne4, Ccdc141, Ddx17, Cntn4, Fev, Cgn, Phf20, Nbas, Ninl, Tshz3, Hey1, Zfp46, Gfra2, Plxna4, Pmp2, Gabarapl2, Fam120c, Tnpo2, KIAA2026, Qki, Fam124a, Wwp1, Nln, Chd6,
Mapk9, Phf21a, Oxr1, Rasgrf2, Fcamr, Brpf1, Rab12, Dmtf1, Trub1, Adra2a, Rnf115, Slc4a4, Sp1, Ccdc186, Adarb2, Hal, Dock7, Socs4, Sema3d, SLC2A4RG, Ykt6, Zfp518a, Ncald, Sec22c, Mtus2,
Zfp367, C5ORF51, Coro2b, Slfnl1, Papola, Mapk8ip2, Slc25a36, Sohlh2, Plp1, Higd1a, SETD9, Kitl, Tnfsf15, Pwwp2a, Ngfr, Slc47a1, Mospd1, Magea3, Med14, ST20-MTHFS, St6gal2, Apbb2, Pacs2, Dnmt3a, Cdh12,
Rab9b, Mbd2, Ppm1e, Rnft1, Tmtc1, Zfp263, Ece1, TMEM257, Zmat1, Stc2, Pik3r3, Kctd1, Nr2f2, Api5, Itgav, Fnbp1, Sacm1l, Enoph1, Acox3, Kif1b, Pfkfb2, Lamp2, Jade1, Smc1a, Sik2,
Osbpl9, Tada2b, Ola1, Il1a, Klhl3, Cacng8, Pcdh7, ZNF154, Tfec, Slc6a20b, Cd9, Cers6, Dusp3, C16ORF52, Myh15, Rims1, Ghr, C2cd2, Arhgap11a, Irs2, Pdhb, Rab11fip5, Nhlrc1, Sstr1, Adamts4,
Trim67, Sec61a2, Laptm4b, Tex12, Brwd1, Spock1, Plcg1, B9d1, Csgalnact1, Cd46, Bpifb4, Ywhaz, Tmpo, TMEM189-UBE2V1, Pcgf6, Mef2c, Armc1, Tnfrsf13c, Gng12, Ostm1, Sdr16c5, Sh3tc2, Atp2b4, Ube2k, Ngef,
Nalf2, Epg5, Ldlrad4, Ifna6, Cox16, Litaf, Pja2, Nptx1, Cylc2, Unc80, Fzd3, Il9, Acvr2a, Zdhhc21, Tfap2a, Soat1, Slc7a11, Pcid2, Ap1s3, Dus4l, TMED7-TICAM2, Btbd10, Stxbp5l, Medag, Glt8d1,
Cemip, Rab39b, 4933427D14Rik, Btg2, Fras1, Rps6kb1, Chn2, Ip6k2, Cep57, Sptlc3, Tril, Slc25a46, Pabir2, Arl13b, Pcgf5, Ttc8, Eif3j1, Asb1, Tmem229b, Calml4, Tacr1, Rps6kl1, Arpp21, Stxbp1, Susd6,
Ensa, Dido1, Cep350, Apold1, Mtss1, Baalc, Uqcrb, Chd2, Tent5c, Ptprb, Calcrl, Tshz2, Zfp12, Atp7b, Pcgf3, Cops2, Nbeal1, Lcp1, Rest, Pof1b, Thap6, Rps6ka3, Syne1, Poli, Gpm6a,
Camta1, Sema3e, Ptgr3, CCL13, Med31, Cip2a, Dnajc10, Lonrf1, Uhmk1, C6ORF141, Bzw1, Abcb1b, Socs5, Cdh6, Tmem181a, Zbtb7c, Mylk3, Lamc1, Hbs1l, Ccdc80, Gjb2, Cyp51, Adar, Abr, Wnk3,
Xiap, Prpf40a, Ncbp3, C1ORF198, Gfpt1, Pcdha8, Slc1a3, ISY1-RAB43, Myl9, Pirt, Depdc1b, Stard9, Kcnk3, Cdk13, Eri1, Pcdha11, Irf2, Setx, Aff1, STAG3L4, Arcn1, CCDC169-SOHLH2, Msantd4, Pcdh20, Otud7b,
Sys1, Asxl2, Atg5, Pcsk1, Cpeb2, Pus10, Gpr156, Pgrmc1, Pik3ca, Hnrnpa3, Agpat5, Wdr91, Arid1b, Celf4, Ube2z, Akt3, Cnppd1, Tspyl4, Isy1, Atg4b, Rab11fip4, Zmym4, Cycs, Trpm3, Ythdc2,
Dlg5, Crebzf, Ankrd12, Acer3, Yae1d1, Cds2, Efcab3, Lpcat2, Sav1, Syt1, Ccm2, Zranb2, Zcchc24, Thap2, Slc15a2, Frs2, Ikzf2, Onecut2, Mapk1, Rngtt, ZNF189, Rrm2b, Syncrip, Rev3l, Adgrb3,
Rgs21, Nxf1, Dusp5, E2f7, Tyw5, Tgif2, Rbmx, Brwd3, Arhgap32, Zic4, Mapk6, Fgf13, Cdh1, Apobec4, Map3k13, Itgb8, Serpinb9, Dnm1l, Edrf1, Ptpn22, Haspin, Rad18, Taf4b, Trim62, Lhfpl1,
Kcnip1, Tet2, Hnf4g, Frmpd4, Pcdha5, St8sia4, Tenm1, Gtf2f2, Plekhg7-ps1, Fsd1l, Celsr3, Hspa12b, Poglut3, Shank2, Brd3, Wdr20, Mrps25, Gnb1, Zfp618, Pals1, Lratd1, Map1b, Maob, Dgke, Gng3,
Mycl, Hpse2, Pcsk6, Bach2, CT45A3, Mllt3, Mstn, Cep57l1, Npr3, Smap1, Spock3, Shisa6, Hnrnpu, Mapkapk3, C14ORF119, Sh3bgrl2, Lcorl, Gipc2, Ccdc89, Kifc2, Zmpste24, Gabrb1, Tmod2, Eif4b, Vav3,
Spdyaos, Mcf2l, Slc11a2, Ghsr, Washc4, Fam221b, Sap30l, Ube2g1, Bhlhb9, F2r, Epm2aip1, Mitf, Vps13a, Sbno1, Casp14, Clrn1, C1ORF216, Gatad2b, Yes1, Efemp1, Ctdspl2, Osbpl2, Edar, Rbm4, Map10,
Gpr45, Tmem165, Scn3a, Mgme1, Tmed5, Nhlh2, Nfya, Rhbdd1, C11ORF87, Rfxap, Rem1, Rbm47, Rnf19a, Riok3, Baiap2l1, Chsy3, Gnl3l, Chmp2b, Ap1ar, Fam135b, Uggt1, Ppp2r3a, DCDC1, Lats1, Crim1,
Castor2, Stx1b, Tmem245, Sfrp1, Stxbp4, Ereg, Fxyd3, Sgcd, Dcaf12l2, Rad9b, Spock2, Fam199x, St3gal2, Ccdc68, S100pbp, L3mbtl3, Ipmk, Atp8b2, Hectd2, Tll1, Cdh13, Gdf6, Ankrd13c, Klhl4, Slc52a3,
Macrod2, Drd1, Tlr8, Zfp800, Fli1, Cpxcr1, Gdap1, Phf14, Lhfpl3, Sh2b3, Gabra4, Muc13, Serbp1, Ptgdr, Gk5, Sema6d, Pclo, St6galnac6, Pcdhac1, Nuak1, Lrrc2, Mllt1, Prpf4b, Atp2b3, Mysm1,
Zmym3, Raph1, Aplnr, Fat4, Anp32b, C20ORF85, Dcp2, Gpihbp1, Pakap, Pik3c2a, Itm2b, Smurf1, Slc25a30, Eri2, Unkl, Homer1, SLC22A31, Nubp1, Muc15, Sirt4, Pus7, Rc3h1, Bhlhe40, DIRC1, Galnt12,
Trim23, C5ORF24, Rap2b, Cxcl5, Exoc2, Nras, Stn1, Eeig2, Ttll12, Tmem108, Klf6, Stoml3, Apaf1, Srsf10, Mtx3, Acadl, Lrp1, Vps13b, Tmem150c, Tigar, Zfp30, Zfp322a, Lpp, Olig1, Cdca5,
Cyp7b1, Csnk1g1, Igsf3, Srsf1, Nkiras1, Nxpe3, Alkbh5, Akap13, Mcts1, Dcaf4, Macc1, Bccip, Yeats2, Samd4, Zfx, Vps41, Stau2, Pcdhb4, Bmpr2, Synpo, Scml1, Mettl8, Slc30a4, Eed, B3galt2,
Nek7, Emcn, Ncoa7, Sec63, Phc1, Zeb1, Gab1, Samd5, Prkaa2, St3gal1, Tbx4, Ypel1, Disp2, Kcnj2, Dcun1d5, Hoxd3, Phb1, Flt1, Srpk2, Fgf12, Agfg2, Trappc10, Pabir1, Cyp19a1, Pdf,
Ero1b, Rai14, Atp1b1, Atp6v1a, Gnb1l, Grpel2, ZFY, Ocln, Tmem168, Comtd1, Capstert, Mfap3l, S100a2, Vps37b, Neto1, Cntnap2, Megf9, Lamtor3, Mbnl3, Nkd1, Bach1, Trim2, Tmem80, Hsd11b1, Aagab,
Rab35, Slc24a2, Cxcl12, Dhx15, Ago4, Thra, Ubap1, Klhl9, Zfp710, Adcy2, Tpm1, Gmnc, B4galt4, Rfx7, Slc1a2, R3hdm1, Tmem67, Rnf14, Mmab, Tnrc6b, Rps24, Mprip, Irag1, Eif3a, Sobp,
Eogt, Rspo3, Rnase11, Gpr155, Nrg3, Cdrt4, Pdzd8, Smndc1, Erich3, Twf1, Dpysl2, Fstl5, Snapc3, Ss18, Rint1, Atp2c1, Gabre, Ift38, Atrnl1, Nxph2, Hs3st5, Rfk, Zxda, Net1, Spry3,
Nlk, Cyria, Slc22a15, Vps13c, Irf4, Slc7a1, Slc7a2, Asb15, Pdgfd, Srgap1, Acbd5, Fzd5, Il36g, Kif3b, Cbln2, Tram1, Etv1, Sh3rf3, DCAF16, Dram1, Scg3, Rem2, Slc7a14, Plcb1, Ip6k1, Tm2d3,
Slc17a4, Itch, Fndc3b, Cenpu, Rsbn1, Dmrt2, Mthfr, Ntrk2, Hmgb1, Arih1, Tcf24, Cd47, Ankrd39, Tmem164, Tpmt, Rcor3, Ddhd1, Slc41a1, Atf7ip2, Ddah1, Nxn, Styx, Pcdha2, Nrip1, Sorcs1,
Vmp1, Adam22, Plekhh1, Slc17a5, C4ORF19, Stk4, Usp25, Mlec, Cbln4, Zfp260, Snap29, Tspan11, Agr3, Kdm5a, Nhs, Traf3, Fgd4, Lrrc7, Adam19, Elovl7, Dnajc27, Irs1, Il18r1, Il1rap, Cpsf2,
Rbpms, Mis18bp1, Ap2a2, Pcmtd1, Slc44a1, Rnf169, Trim33, Vopp1, Mob1a, Josd1, Pcdha9, Ttbk2, Tmem183a, Mtdh, Zic3, P2ry14, Napb, Pi15, Ces5a, Desi2, Fam228a, Ppp6c, Kbtbd12, Timm10b, Pml,
Satb2, Sstr5, Sfmbt1, Carf, Grin2a, Nudt11, Mxd1, Srsf7, Stx17, Gtf3c2, Gdi2, Gabrg2, Stk39, Ano6, Sbf2, Fbxo28, Prnd, Egfr, Btbd3, Tcfl5, Fbxo11, Snx27, Pik3c2b, Cux2, Ncam1,
Lysmd1, Ero1a, Serpina5, Sytl5, Ccl20, Ocrl, Snapin, Phlda1, Rims4, Hs2st1, Dok6, Pip4k2a, Fam177a, Pura, Tll2, Dusp8, Pum1, Rasgrp3, Nalf1, Mmd2, Far1, Enox2, Poldip2, Zfhx3, Aldh6a1,
Rtp1, Rnf144a, Lrrc10, Kcnh7, Cit, Smim15, Slc2a13, Mgat2, Sltm, Glra3, C1qtnf3, Lztfl1, Abtb3, Efcab5, Kbtbd7, Neurod4, Vsnl1, Fbxl3, Il6st, Pax5, Spdya, Tulp4, Gpr171, Unc5b, Bnc2,
Nanos1, Purb, Ncoa4, Shprh, Nadk2, Cystm1, Axin1, C1QTNF8, Ldlrad3, St18, Grm6, Pla2g4d, Trps1, Fgf5, Fam8a1, Rpgr, Samd12, C3ORF38, Septin3, Aebp2, Gabrb3, Gdf11, Tmem232, Dsc2, Sox9,
Minar1, Ccdc88a, Lamc3, Olfm3, Gna13, Slc30a8, Mthfs, Mia3, Epn3, Synj2bp, SIAH1, Nfasc, Cadm2, Scaf4, Usp45, Pcdhb9, Psma5, Mtcl1, Ctdspl, Col24a1, Mob1b, Prdm10, Hmgb3, Heca, Dcp1a,
Camk2a, Daam2, Ube2ql1, Glce, Atg4c, Kncn, Cpsf6, Pappa, Mettl16, Eepd1, Pts, S1pr5, Zbtb43, Lsm14a, Mob3b, Fbxw2, Rbms1, Cstf2t, Zfhx4, Utrn, Vdr, Crispld1, Samd8, Cnot2, Syt16,
Fgf7, Ppp1r12b, PCDH11Y, C1ORF141, Dclk1, Cul3, Scn1a, Hapln3, Adgrf3

Gene set: mmu-miR-3061-3p
